Organism: Xenopus tropicalis
Source: Gene Ontology annotations
Aspect: biological process
Evidence codes: IEA electronic annotation

Genes annotated directly (2):
- myo9a (myosin 9a): acts upstream of or within, IEA
- afdn (afadin, adherens junction formation factor): acts upstream of or within, IEA

Further genes annotated to more specific terms (167):
adgrl3, agrn, ajm1, ankrd16, ankrd55, bsn, c1ql1, c1ql2, c1ql3, c1ql4, c1qtnf3, cbln1, cbln2, cbln4, cd163l1, cdh1, cdh10, cdh11, cdh12, cdh13, cdh15, cdh16, cdh17, cdh18, cdh19,
cdh2, cdh20, cdh22, cdh24, cdh26, cdh3, cdh4, cdh5, cdh6, cdh7, cdh8, cdh9, cdhr2, celsr3, cldn1, cldn11, cldn18, cldn19, cldn3, cldn5, cldn7, cnksr2, coro2b, csk, ctnnd2,
dbn1, dbnl, dlg4, dnaja3, dock10, dok7, dscam, elfn1, elfn2, erc1, fbxo45, flcn, flrt3, fn1, gabra1, gabra2, gabra3, gabra5, gabra6, gabrg2, gabrg3, gphn, grhl2, kirrel3, ky,
lgi2, lhfpl4, lims1, lingo1, LOC100492690, LOC101730218, LOC101730654, LOC101733157, LOC101733357, LOC101733428, LOC101734770, lrrc4, lrrc4b, lrrc4c, lsr, marveld2, mdga1, mdga2, mdk, mpdz, mtss1, musk, nbea, ncam1, ncam2,
nlgn1, nlgn2, nlgn3, nlgn4x, nrxn1, nrxn2, nrxn3, ocel1, ocel1.2, ocln, pak1, palm, patj, pcdh17, pclo, pdzrn3, pick1, pkp2, plec, plekha7, plxna1, plxna2, plxna4, plxnb1, plxnb2,
plxnb3, plxnc1, plxnd1, pof1b, ppfia1, ppfia2, ppfia3, ppfibp1, ppfibp2, prrt1, ptprd, sell, sez6, sez6l, sez6l2, shank1, shank2, shank3, shisa7, slc39a9, snca, sncb, sncg, sybu, syn1,
syn2, syn3, tbcd, tenm1, tenm2, tenm3, tenm4, tjp1, tjp2, tjp3, tln2, tmem108, vsig10, vsig10l2, zc4h2, zdhhc2, znf703

GO term: cell junction organization
A process that is carried out at the cellular level which results in the assembly, arrangement of constituent parts, or disassembly of a cell junction. A cell junction is a specialized region of connection between two cells or between a cell and the extracellular matrix.
Identifier: GO:0034330
Synonyms: cell junction assembly and maintenance; cell junction organisation
Parent terms: is a cellular component organization
Child terms with annotated genes: cell junction assembly (85); cell junction maintenance (15); cell-cell junction organization (59); synapse organization (108); cell-substrate junction organization (3)
